Organism: Homo sapiens
Source: Harmonizome dataset Reactome Pathways 2024
Set type: pathway
Association: protein-pathway associations from curated pathways
Measurement: association by literature curation

Genes (34):
VIM MVB12A PLIN3 HSPA8 CHMP4A VPS37B HBB VPS28 UBA52 TSG101 CHMP2A UBB CHMP7 UBAP1 IFT88 CHMP6 RNASE1 CHMP3 CETN1 VPS37A CHMP4C ARL13B UBC VPS37D CFTR
PLIN2 VPS37C PCNT MVB12B CHMP2B HDAC6 RPS27A CHMP4B PARK7

Gene list: Late endosomal microautophagy
Link: https://reactome.org/PathwayBrowser/#/R-HSA-9615710
